Organism: Arabidopsis thaliana
Source: Gene Ontology annotations
Aspect: biological process
Evidence codes: IMP mutant phenotype

Genes annotated directly (1):
- FEZ (NAC (No Apical Meristem) domain transcriptional regulator superfamily protein): acts upstream of or within, IMP PMID:19081078

GO term: somatic stem cell division
The self-renewing division of a somatic stem cell, a stem cell that can give rise to cell types of the body other than those of the germ-line.
Identifier: GO:0048103
Synonyms: somatic stem cell renewal
Parent terms: is a stem cell division
